Organism: Candida albicans SC5314
Source: Gene Ontology annotations
Aspect: molecular function
Evidence codes: IBA biological aspect of ancestor; IMP mutant phenotype

Genes annotated directly (1):
- PLB5 (Plb5p): enables, IMP PMID:16759910; IBA

Genes annotated directly: enables, IBA (9):
- CAALFM_C600490WA (carboxylic ester hydrolase)
- PLB2 (Plb2p)
- PLB4.5 (Plb4.5p)
- SPO1 (putative carboxylic ester hydrolase)
- PLB3 (lysophospholipase)
- C3_03130C_A
- CAALFM_C704090CA (uncharacterized protein)
- PLB1 (Plb1p)
- CAALFM_C208690CA (uncharacterized protein)

GO term: A2-type glycerophospholipase activity
A glycerophospholipase activity that cleaves the fatty acid attached to the sn-2 position of the glycerol group of a glycerophospholipid. Substrates include phosphatidylcholine, phosphatidylethanolamine, choline plasmalogen and phosphatides.
Identifier: GO:0004623
Synonyms: phospholipase A2 activity
Parent terms: is a glycerophospholipase activity; is a carboxylic ester hydrolase activity
